# PD234041

Organism: Homo sapiens
Source: Probes & Drugs

Targets (4):
- ALDH1A1 (aldehyde dehydrogenase 1 family member A1): biochemical pActivity 4.55
- FFP: biochemical pActivity 5.05
- HSD17B10 (hydroxysteroid 17-beta dehydrogenase 10): biochemical pActivity 4.55
- KDM4E (lysine demethylase 4E): biochemical pActivity 4.55
